Organism: Homo sapiens
Source: miEAA, miRTarBase mature

microRNAs (79):
hsa-miR-6828-5p, hsa-miR-4671-3p, hsa-miR-6875-3p, hsa-miR-744-3p, hsa-miR-1226-3p, hsa-let-7g-3p, hsa-miR-578, hsa-miR-646, hsa-miR-412-3p, hsa-miR-6722-3p, hsa-miR-130b-3p, hsa-let-7d-5p, hsa-miR-1909-3p, hsa-miR-3140-5p, hsa-miR-1205, hsa-miR-429, hsa-miR-548t-5p, hsa-miR-7152-5p, hsa-miR-4325, hsa-miR-374b-5p, hsa-miR-511-3p, hsa-miR-8065, hsa-miR-200b-3p, hsa-miR-130a-3p, hsa-miR-6753-5p,
hsa-miR-548az-5p, hsa-miR-5680, hsa-miR-641, hsa-miR-186-5p, hsa-miR-30c-5p, hsa-miR-3163, hsa-miR-4450, hsa-let-7a-2-3p, hsa-miR-633, hsa-miR-548c-3p, hsa-let-7b-5p, hsa-miR-877-3p, hsa-miR-3666, hsa-miR-576-3p, hsa-miR-301b-3p, hsa-miR-16-5p, hsa-miR-5590-3p, hsa-miR-1266-3p, hsa-miR-20a-5p, hsa-miR-3976, hsa-miR-4496, hsa-miR-483-3p, hsa-miR-4295, hsa-miR-197-3p, hsa-miR-2278,
hsa-miR-29b-2-5p, hsa-miR-3617-5p, hsa-miR-5683, hsa-miR-454-3p, hsa-miR-200a-3p, hsa-miR-6754-3p, hsa-miR-5688, hsa-miR-4778-3p, hsa-miR-6823-5p, hsa-miR-200c-3p, hsa-miR-142-5p, hsa-miR-6132, hsa-miR-4659b-3p, hsa-miR-5087, hsa-miR-4733-3p, hsa-miR-4668-5p, hsa-miR-3940-5p, hsa-miR-3148, hsa-miR-301a-3p, hsa-miR-340-5p, hsa-miR-374a-5p, hsa-miR-6839-3p, hsa-miR-3074-5p, hsa-miR-4659a-3p, hsa-miR-6836-5p,
hsa-miR-6740-5p, hsa-miR-203a-3p, hsa-miR-495-3p, hsa-miR-4507

microRNA set: DLC1
